Organism: Drosophila melanogaster
Source: Alliance of Genome Resources disease annotations
Evidence codes: IEA electronic annotation

Associated genes (1):
- CG5087 (uncharacterized protein): implicated via orthology, IEA based on UBE3B (Hsa), Ube3b (Mmu)

Disease: Kaufman oculocerebrofacial syndrome
A syndromic intellectual disability characterized by developmental delay, growth retardation with a small head circumference, facial dysmorphisms, and low cholesterol levels that has material basis in homozygous or compound heterozygous mutation in the UBE3B gene on chromosome 12q24.11.
Identifier: DOID:0111456
Synonyms: blepharophimosis-ptosis-intellectual disability syndrome; blepharophimosis-ptosis-mental retardation syndrome; BPIDS; BPID syndrome; KOS; oculocerebrofacial syndrome, Kaufman type
Parent terms: is a autosomal recessive disease; is a syndromic intellectual disability; is a blepharophimosis; is a microcephaly; is a syndrome; is a Facies; is a Congenital Limb Deformities
